Organism: Homo sapiens
Source: MSigDB 2026.2.Hs, Human Phenotype Ontology

Members (79):
- ABCC8 (ATP binding cassette subfamily C member 8)
- ALAD (aminolevulinate dehydratase)
- ALDOB (aldolase, fructose-bisphosphate B)
- APPL1 (adaptor protein, phosphotyrosine interacting with PH domain and leucine zipper 1)
- ATP7B (ATPase copper transporting beta)
- BLK (BLK proto-oncogene, Src family tyrosine kinase)
- BSND (barttin CLCNK type accessory subunit beta)
- CEL (carboxyl ester lipase)
- CLCN5 (Cl-/H+ antiporter 5)
- CLCNKA (chloride voltage-gated channel Ka)
- CLCNKB (chloride voltage-gated channel Kb)
- CLDN16 (claudin 16)
- COA8 (cytochrome c oxidase assembly factor 8)
- COX10 (cytochrome c oxidase assembly factor heme A:farnesyltransferase COX10)
- COX15 (cytochrome c oxidase assembly factor COX15)
- COX6B1 (cytochrome c oxidase subunit 6B1)
- CPOX (coproporphyrinogen oxidase)
- CTNS (cystinosin, lysosomal cystine transporter)
- CYP27A1 (cytochrome P450 family 27 subfamily A member 1)
- EHHADH (enoyl-CoA hydratase and 3-hydroxyacyl CoA dehydrogenase)
- ETFA (electron transfer flavoprotein subunit alpha)
- ETFB (electron transfer flavoprotein subunit beta)
- ETFDH (electron transfer flavoprotein dehydrogenase)
- FAH (fumarylacetoacetate hydrolase)
- FAN1 (FANCD2 and FANCI associated nuclease 1)
- FASTKD2 (FASTK mitochondrial RNA regulator 2)
- GAMT (guanidinoacetate N-methyltransferase)
- GATA6 (GATA binding protein 6)
- GATM (glycine amidinotransferase)
- GCK (glucokinase)
- GYS2 (glycogen synthase 2)
- HMBS (hydroxymethylbilane synthase)
- HNF1A (HNF1 homeobox A)
- HNF1B (HNF1 homeobox B)
- HNF4A (hepatocyte nuclear factor 4 alpha)
- HPRT1 (hypoxanthine phosphoribosyltransferase 1)
- IFT140 (intraflagellar transport 140)
- INS (insulin)
- KCNJ1 (potassium inwardly rectifying channel subfamily J member 1)
- KCNJ11 (potassium inwardly rectifying channel subfamily J member 11)
- KLF11 (KLF transcription factor 11)
- LMNA (lamin A/C)
- MOCS1 (molybdenum cofactor synthesis 1)
- MOCS2 (molybdenum cofactor synthesis 2)
- MOCS3 (molybdenum cofactor synthesis 3)
- MT-TN (mitochondrially encoded tRNA asparagine)
- MT-TS1 (mitochondrially encoded tRNA serine 1 (UCN))
- NDUFAF6 (NADH:ubiquinone oxidoreductase complex assembly factor 6)
- NEUROD1 (neuronal differentiation 1)
- NSMCE2 (NSE2 SUMO ligase component of SMC5/6 complex)
- OCRL (OCRL inositol polyphosphate-5-phosphatase)
- PAX2 (paired box 2)
- PAX4 (paired box 4)
- PBX1 (PBX homeobox 1)
- PDX1 (pancreatic and duodenal homeobox 1)
- PIGA (phosphatidylinositol glycan anchor biosynthesis class A)
- PNP (purine nucleoside phosphorylase)
- PPOX (protoporphyrinogen oxidase)
- PRPS1 (phosphoribosyl pyrophosphate synthetase 1)
- RRAGD (Ras related GTP binding D)
- RRM2B (ribonucleotide reductase regulatory TP53 inducible subunit M2B)
- SCO1 (synthesis of cytochrome C oxidase 1)
- SCO2 (synthesis of cytochrome C oxidase 2)
- SLC12A1 (solute carrier family 12 member 1)
- SLC16A12 (solute carrier family 16 member 12)
- SLC22A12 (solute carrier family 22 member 12)
- SLC2A2 (solute carrier family 2 member 2)
- SLC2A9 (solute carrier family 2 member 9)
- SLC34A1 (solute carrier family 34 member 1)
- SLC5A1 (solute carrier family 5 member 1)
- SLC5A2 (solute carrier family 5 member 2)
- SLCO2A1 (solute carrier organic anion transporter family member 2A1)
- STAT3 (signal transducer and activator of transcription 3)
- SURF1 (SURF1 cytochrome c oxidase assembly factor)
- TACO1 (translational activator of cytochrome c oxidase I)
- TRMT5 (tRNA methyltransferase 5)
- UMOD (uromodulin)
- VIPAS39 (VPS33B interacting protein, apical-basolateral polarity regulator, spe-39 homolog)
- WAS (WASP actin nucleation promoting factor)

Gene list: HP_ABNORMAL_URINARY_ORGANIC_COMPOUND_LEVEL
Abnormal urinary organic compound level. The amount of an organic compound in the urine, normalized for urine concentration, is outside the limits of normal. An organic compound is defined here as a chemical compound that contains a carbon-hydrogen or carbon-carbon bond, although some other definitions exist. Examples of organic compounds includes alkanes, alkenes, alkynes, aromatic compounds, alcohols, ketones, aldehydes, carboxylic acids, and esters. []
Exact source: HP:6000531
